Phenotype: Hand muscle atrophy
Species: Homo sapiens
Database: Human Phenotype Ontology gene annotations
Description: Muscular atrophy involving the muscles of the hand.
Identifier: HP:0009130
Synonyms: Amyotrophy involving the musculature of the hand; Amyotrophy of hand muscles; Hand muscle degeneration; Hand muscle wasting; Hand muscle wasting, bilateral
Parent terms: is a Abnormality of the musculature of the hand; is a Distal upper limb amyotrophy
Child terms with annotated genes: Thenar muscle atrophy (15); Intrinsic hand muscle atrophy (31)

Genes with this phenotype in their diseases (20):
- SLC52A3 (solute carrier family 52 member 3): Brown-Vialetto-van Laere syndrome 1 (OMIM:211530)
- LMNA (lamin A/C): Charcot-Marie-Tooth disease type 2B1 (ORPHA:98856, frequent)
- BSCL2 (BSCL2 lipid droplet biogenesis associated, seipin): Autosomal dominant spastic paraplegia type 17 (ORPHA:100998, frequent)
- FXN (frataxin): Friedreich ataxia (ORPHA:95, very frequent)
- NEFL (neurofilament light chain): Charcot-Marie-Tooth disease type 2E (OMIM:607684, 1/2); Charcot-Marie-Tooth disease type 1F (ORPHA:101085, frequent)
- TFG (trafficking from ER to golgi regulator): hereditary spastic paraplegia 57 (OMIM:615658, 2/2)
- PMP22 (peripheral myelin protein 22): Charcot-Marie-Tooth disease type 1E (ORPHA:90658, frequent)
- HINT1 (histidine triad nucleotide binding protein 1): Autosomal recessive axonal neuropathy with neuromyotonia (ORPHA:324442, occasional)
- TNXB (tenascin XB): Classical-like Ehlers-Danlos syndrome type 1 (ORPHA:230839, very rare)
- MARS1 (methionyl-tRNA synthetase 1): Charcot-Marie-Tooth disease axonal type 2U (OMIM:616280, 2/2)
- SLC25A21 (solute carrier family 25 member 21): mitochondrial DNA depletion syndrome 18 (OMIM:618811, 1/1)
- CHRNA1 (cholinergic receptor nicotinic alpha 1 subunit): myasthenic syndrome, congenital, 1A, slow-channel (OMIM:601462, 3/4)
- SCO2 (synthesis of cytochrome C oxidase 2): cardioencephalomyopathy, fatal infantile, due to cytochrome c oxidase deficiency 1 (OMIM:604377, 1/1)
- DCTN1 (dynactin subunit 1): neuronopathy, distal hereditary motor, type 7B (OMIM:607641)
- ACTA1 (actin alpha 1, skeletal muscle): Scapulohumeroperoneal Myopathy (OMIM:616852)
- ADAMTS15 (ADAM metallopeptidase with thrombospondin type 1 motif 15): arthrogryposis, distal, type 12 (OMIM:620545, 5/5)
- ALS2 (alsin Rho guanine nucleotide exchange factor ALS2): amyotrophic lateral sclerosis type 2, juvenile (OMIM:205100)
- GDAP1 (ganglioside induced differentiation associated protein 1): Autosomal dominant Charcot-Marie-Tooth disease type 2K (ORPHA:99944, frequent)
- TRPV4 (transient receptor potential cation channel subfamily V member 4): Charcot-Marie-Tooth disease axonal type 2C (OMIM:606071)
- VCP (valosin containing protein): Autosomal dominant Charcot-Marie-Tooth disease type 2Y (ORPHA:435387, frequent)

Further genes annotated to more specific terms (38):
IDUA MPZ GARS1 SVBP COMP KLHL9 GBF1 PRX ITPR3 MORC2 TIA1 LDB3 HARS1 SLC5A6 REEP1 UBAP2L PLOD3 SPTLC1 SPG11 HNRNPA1 SQSTM1 RYR1 TRIM2 SLC39A13 JAG1
CAV3 FLNC SLC12A6 NGLY1 PDK3 HSPB3 KIF1A MPV17 TIMM8A NEB CHCHD10 GTPBP2 DYSF
